regulation of signal transduction by p53 class mediator
Gallus gallus, Gene Ontology annotations

Any process that modulates the frequency, rate or extent of signal transduction by p53 class mediator.

Identifier: GO:1901796
Parent terms: is a regulation of intracellular signal transduction
Regulates: regulates signal transduction by p53 class mediator
Child terms with annotated genes: regulation of DNA damage response, signal transduction by p53 class mediator (20); negative regulation of signal transduction by p53 class mediator (21); positive regulation of signal transduction by p53 class mediator (21); regulation of intrinsic apoptotic signaling pathway by p53 class mediator (14)
Aspect: biological process
Evidence codes: IEA electronic annotation

Genes annotated directly: involved in, IEA (7):
- BOP1 (block of proliferation 1)
- RRS1 (ribosome biogenesis regulator homolog)
- RPL5 (ribosomal protein L5)
- NOP2 (NOP2 nucleolar protein)
- RPF2 (ribosome production factor 2 homolog)
- GLTSCR2 (glioma tumor suppressor candidate region gene 2)
- PAK1IP1 (PAK1 interacting protein 1)

Further genes annotated to more specific terms (43):
- A0A8V0XY91
- ANKRD1 (ankyrin repeat domain 1)
- ATAD5 (ATPase family, AAA domain containing 5)
- ATM (ATM serine/threonine kinase)
- ATR (ATR serine/threonine kinase)
- CD74 (CD74 molecule)
- CDK5RAP3 (CDK5 regulatory subunit associated protein 3)
- CHD5 (chromodomain helicase DNA binding protein 5)
- COPS3 (COP9 signalosome subunit 3)
- DDX5 (DEAD-box helicase 5)
- DYRK3 (dual specificity tyrosine phosphorylation regulated kinase 3)
- EEF1E1 (eukaryotic translation elongation factor 1 epsilon 1)
- HAPSTR1 (HUWE1 associated protein modifying stress responses)
- HEXIM1 (hexamethylene bisacetamide inducible 1)
- ING4 (inhibitor of growth family member 4)
- KDM1A (lysine demethylase 1A)
- MDM2 (MDM2 proto-oncogene)
- MIF (macrophage migration inhibitory factor)
- MLXIPL (MLX interacting protein like)
- MORN3 (MORN repeat containing 3)
- MSX1 (msh homeobox 1)
- MYC (v-myc avian myelocytomatosis viral oncogene homolog)
- PARK2 (parkin RBR E3 ubiquitin protein ligase)
- PDCD5 (programmed cell death 5)
- PLA2R1 (phospholipase A2 receptor 1)
- PPEF1 (protein phosphatase with EF-hand domain 1)
- PSMD10 (proteasome 26S subunit, non-ATPase 10)
- RAD54B (RAD54 homolog B (S. cerevisiae))
- RFFL (ring finger and FYVE like domain containing E3 ubiquitin protein ligase)
- RNF34 (ring finger protein 34)
- RPL23 (ribosomal protein L23)
- RPL37 (ribosomal protein L37)
- RPS20 (ribosomal protein S20)
- RPS7 (ribosomal protein S7)
- SIRT1 (sirtuin 1)
- SMARCA4 (SWI/SNF related, matrix associated, actin dependent regulator of chromatin, subfamily a, member 4)
- SMYD2 (SET and MYND domain containing 2)
- SPRED1 (sprouty related EVH1 domain containing 1)
- TAF3 (TATA-box binding protein associated factor 3)
- TP53BP1 (tumor protein p53 binding protein 1)
- TRIAP1 (TP53 regulated inhibitor of apoptosis 1)
- TWIST1 (twist family bHLH transcription factor 1)
- ZNF385A (zinc finger protein 385A)
